# Monocyte, Esophagus

Organism: Homo sapiens
Source: CellMarker 2.0
Tissue: Esophagus
Condition: normal

Marker genes (3):
- CD14 (CD14 molecule): experiment (PMID 31892341)
- FCN1 (ficolin 1): experiment (PMID 31892341)
- VCAN (versican): experiment (PMID 31892341)

Cell Ontology: CL:0000576
Papers: scRNA-seq assessment of the human lung, spleen, and esophagus tissue stability after cold preservation. Genome biology 2020 (PMID 31892341)
